Disease: interstitial cystitis
Species: Mus musculus
Database: Alliance of Genome Resources disease annotations
Description: A condition with recurring discomfort or pain in the URINARY BLADDER and the surrounding pelvic region without an identifiable disease. Severity of pain in interstitial cystitis varies greatly and often is accompanied by increased urination frequency and urgency.
Identifier: DOID:13949
Synonyms: interstitial cystitides; painful bladder syndrome; ulcerative cystitis
Parent terms: is a cystitis
Evidence codes: IEA electronic annotation

Associated genes (22):
- Adrb2 (adrenergic receptor, beta 2): implicated via orthology, IEA based on ADRB2 (Hsa)
- Aif1 (allograft inflammatory factor 1): marker via orthology, IEA based on Aif1 (Rno)
- Ccnd1 (cyclin D1): marker via orthology, IEA based on Ccnd1 (Rno)
- Cdk2 (cyclin dependent kinase 2): marker via orthology, IEA based on Cdk2 (Rno)
- Cdk6 (cyclin dependent kinase 6): marker via orthology, IEA based on Cdk6 (Rno)
- Crp (C-reactive protein, pentraxin-related): marker via orthology, IEA based on CRP (Hsa)
- Csf1 (colony stimulating factor 1 (macrophage)): implicated via orthology, IEA based on CSF1 (Hsa)
- Csf2 (colony stimulating factor 2 (granulocyte-macrophage)): marker via orthology, IEA based on Csf2 (Rno)
- Cxcl1 (C-X-C motif chemokine ligand 1): marker via orthology, IEA based on Cxcl1 (Rno)
- Cxcl10 (C-X-C motif chemokine ligand 10): marker via orthology, IEA based on Cxcl10 (Rno)
- Cxcl11 (chemokine (C-X-C motif) ligand 11): marker via orthology, IEA based on Cxcl11 (Rno)
- Erbb2 (erb-b2 receptor tyrosine kinase 2): marker via orthology, IEA based on Erbb2 (Rno)
- Erbb4 (erb-b2 receptor tyrosine kinase 4): marker via orthology, IEA based on Erbb4 (Rno)
- Hif1a (hypoxia inducible factor 1, alpha subunit): marker via orthology, IEA based on Hif1a (Rno)
- Mapk14 (mitogen-activated protein kinase 14): marker via orthology, IEA based on Mapk14 (Rno)
- Mki67 (antigen identified by monoclonal antibody Ki 67): marker via orthology, IEA based on MKI67 (Hsa)
- Mtor (mechanistic target of rapamycin kinase): marker via orthology, IEA based on MTOR (Hsa)
- Ngf (nerve growth factor): implicated via orthology, IEA based on NGF (Hsa) | marker via orthology, IEA based on NGF (Hsa), Ngf (Rno)
- Nos2 (nitric oxide synthase 2, inducible): marker via orthology, IEA based on Nos2 (Rno)
- Nrg1 (neuregulin 1): marker via orthology, IEA based on Nrg1 (Rno)
- Vcam1 (vascular cell adhesion molecule 1): marker via orthology, IEA based on VCAM1 (Hsa)
- Vegfa (vascular endothelial growth factor A): marker via orthology, IEA based on Vegfa (Rno)
